Organism: Homo sapiens
Source: Harmonizome dataset TargetScan Predicted Nonconserved microRNA Targets
Set type: microRNA
Association: target gene-microRNA associations predicted using nonconserved miRNA seed sequences
Measurement: association by computational motif search

Genes (529):
BNIP3L RHOJ ACYP1 IKBKB AKR1B15 RAB38 HLTF HLA-DQA2 PHTF2 DENR RFPL4B ITPR3 TRIM24 STARD3NL DISC1 CLVS2 PUDP TACR1 TMBIM4 GBP7 ZNF292 ZNF45 TNFAIP3 ZBTB33 IDS
PCDHB4 C5orf63 GLT8D1 MDH1B MYO18B GART IL18BP LINC01565 ERCC1 CREM CDC50B CNTLN C20orf173 LHFPL4 PPIL3 NAAA PCED1B NAXD CCDC59 TTBK2 GNAI3 EOLA1 ODF2 SLC41A1 FCRL2
GLE1 CCT6A ABHD18 ADGRL2 PBX4 IFIT1B HRG CPLANE2 HLA-DRB4 DUSP11 MAD1L1 ZNF397 CDAN1 HAS3 NTAN1 ZNF10 PKHD1 CLEC12A HNF4A HLA-DRB3 VSIG10L ZFYVE27 GALNT15 SLC51B PRMT7
SLC9A2 MPV17L SPTLC1 MOXD1 PRDX1 STN1 IDH1 PGGHG JAM3 GGT5 TMCC2 SRRD CAVIN1 GTF2H1 SNRNP25 ID3 ABCB5 CCL25 ZNF429 CASP10 DNAL1 NREP TEX19 HDHD5 ATAD3C
KRTAP5-5 ZNF763 ZNF578 GBP4 COL18A1 VWF C19orf73 HLA-DRB5 CLDN9 SMARCD2 TESMIN REM1 PDLIM3 NSMCE1 GMPPB HLA-DRB1 ZNF365 UNC5B EXT2 MYOZ3 CEP89 GNB1L LPIN1 PATZ1 FXYD4
SFMBT1 C2CD2 SH3BP4 KREMEN2 LY6G6C PDE1C TREM1 DCAF15 ACVR1 ROBO4 PRPF19 TSPAN5 TEPSIN EMC2 TMEM52B TSHZ1 OPN5 PCDHA9 ADAMTS5 UCK1 CNTN2 DNM1 C17orf100 GPR65 MRAP2
TOR1AIP2 FNBP1L UNKL MZT1 RXRB SH2D1A NOCT FLNB SEPTIN11 COX19 CACNA1S SNCA PLEKHA6 ZNF662 SELENOK KCNJ14 ZNF598 LAPTM4B ZNF527 ZMIZ2 PTCD3 DRC1 MMP25 PIK3CG PLCB1
TCF7L1 UGT3A1 CMTM5 PSMD5 ZFYVE26 GPR20 AMZ1 KCNS1 VSX2 ZNF783 ZDHHC3 TPMT BTNL3 LCN10 JAKMIP3 RPL28 ARMC8 TMEM120B SNX18 INSL3 SLX9 VIPR2 DEFB132 KAT8 CAMKK1
NANOS2 PHETA2 S100A16 SLC35E4 MRPS12 TMEM54 IGF2 LMAN2L KCNQ3 MAP3K20 TMEM151A PTPN5 SLC24A3 MAPK14 TM4SF20 NCAPG MAU2 GDF10 EGR3 ZNF510 ESRP2 FIZ1 PATE1 SLC6A18 EMILIN3
SART1 POU4F2 TBX19 ZNF562 SLC43A3 SCN4B PLIN4 PAK1 NCBP2 TMEM71 CTC1 ZNF468 ZWILCH DEF8 HSPB7 FOXL2 GTSE1 ZNF329 LSMEM2 DNAI7 CERCAM CIDEC MTG2 POLR2D PPM1B
PRADC1 GGT7 C6orf132 CPXM2 ZDHHC18 SLC66A2 ZMAT4 PHETA1 L3MBTL2 KLHL21 APOLD1 PRR7 NFAM1 ENTR1 TNFRSF14 DCAF12L2 NIPAL2 LRRC4B MICOS10 RGS12 NUP98 ACSF3 OLIG2 MTMR2 ZNF24
LGI3 SEMA3C TAF8 SIN3A ACOXL PDGFRB RBM25 TRPM2 SMG6 SGCD ADGRD1 SLC1A4 PDE6A CX3CL1 REP15 HOXB3 NFYA TENM2 FGF11 NEIL2 STARD4 DNAJA2 RAB43 RNASEH2C PAK6
FGD5 CRMP1 TMEM120A FBXO9 CCR9 MON1B STX12 PDLIM7 SMPX SRC ERBB2 CCR7 GNAZ PAQR7 EFCAB14 FLT1 CSNK1D TUBG1 PDP2 EIF4E1B URB2 MAB21L3 ILRUN PLXNA1 SYP
H2AZ2 CDC25B SULT1C2 CIAO2A C5orf24 TFAM PDE2A SYNDIG1 TMT1A NLRC3 KCNA6 GRB10 NGB KLHL26 SLCO1B3 NOLC1 SEC16A OGFOD1 PPP1R15B GPRC5A ARL16 ALAD SLC25A19 C11orf68 ALMS1
ZNF785 RASEF BCHE NAT2 APRG1 LRRC37B FAM153B SHROOM2 KYAT1 ARMC5 OSBPL8 TJP2 SNPH PCSK6 MATCAP1 SIRPB2 AKR1B1 PROK1 HERC4 NAT1 IL24 PAMR1 TMX4 ATP13A3 TM6SF1
CDHR5 BRWD1 ANKRD33B LINC03042 COL23A1 CNPY4 FNDC1 ARHGEF37 CCDC3 SAMD12 ITPRIP ANKRD50 VPS33B RGS4 AGO4 LINC02693 ZFC3H1 C1orf21 PRR23C CACNB2 SFTPB TAL1 TRIB2 IMP4 RUNDC3A
RASSF6 UGT1A1 UGT1A7 SMARCC2 MCOLN2 UGT1A6 UGT1A3 IL16 NDFIP2 UGT1A5 TMEM179 DRICH1 LIAT1 CHERP RBM33 TGFA UGT1A8 SMIM24 ARFRP1 UGT1A9 MRPL49 UGT1A4 VENTX UMPS ELP3
MAP2K4 PIK3R1 PDK3 RNF215 PLA2G3 FBXO10 ZNF12 PRRC2C FBLN1 UGT1A10 CASR SIPA1L2 SLC30A2 NUAK2 PRR15L NOS1AP AMPD2 SCARA5 SPMAP2 HOXA11 C22orf39 ATG16L1 B3GNT7 IL33R ATPAF1
TRIM6 SLC35F2 STRAP KBTBD3 FASTKD1 SIKE1 F11R KCNJ4 ZSCAN25 PIP5K1C DCDC1 LANCL1 WDR77 CCDC89 ERBB4 NANOS1 TWIST1 STARD9 DOT1L NPC1L1 RSPO4 KNG1 SLC25A26 TCN2 WARS2
ARFGEF2 ERICH3 MED12L TIFA GDI1 UPP2 SPON1 KIF9 IER2 ZNF28 CD80 MCPH1 DBNL FGF14 SPOP MTAP PARP15 BCL2 SSNA1 MBTPS2 YPEL3 LRRC75A KCTD2 IRAK4 MIER3
PPP1R3A FLCN PLEKHG7 DESI2 PEX11B TRDN MED13L EIF4A3 AP5B1 DNLZ GRK2 EBF1 TEF OGDH ANTXR2 MYCBP2 NPSR1 CDC42BPA NDUFC2 NPVF TPD52L3 CDH9 CYTH2 MAGEA5P LOC100533997
NUDT4 PRDM6 TMEM98 TRAPPC9

Gene list: hsa-miR-1972
microRNA 1972-1. microRNAs (miRNAs) are short (20-24 nt) non-coding RNAs that are involved in post-transcriptional regulation of gene expression in multicellular organisms by affecting both the stability and translation of mRNAs. miRNAs are transcribed by RNA polymerase II as part of capped and polyadenylated primary transcripts (pri-miRNAs) that can be either protein-coding or non-coding. The primary transcript is cleaved by the Drosha ribonuclease III enzyme to produce an approximately 70-nt stem-loop precursor miRNA (pre-miRNA), which is further cleaved by the cytoplasmic Dicer ribonuclease to generate the mature miRNA and antisense miRNA star (miRNA*) products. The mature miRNA is incorporated into a RNA-induced silencing complex (RISC), which recognizes target mRNAs through imperfect base pairing with the miRNA and most commonly results in translational inhibition or destabilization of the target mRNA. The RefSeq represents the predicted microRNA stem-loop. [provided by RefSeq, Sep 2009] (NCBI Entrez Gene Database, 100302243)
Link: http://www.targetscan.org/cgi-bin/targetscan/vert_70/targetscan.cgi?mirg=hsa-miR-1972
